Autosomal recessive generalized dystrophic epidermolysis bullosa, severe form ORPHA:79408
Homo sapiens, Enrichr library Orphanet Augmented 2021

Set type: genes associated with a disease
Resource: http://www.orphadata.org/

Genes (102):
- ADAM9 (ADAM metallopeptidase domain 9)
- AHNAK2 (AHNAK nucleoprotein 2)
- AMOTL2 (angiomotin like 2)
- APCDD1L (APC down-regulated 1 like)
- ARHGAP23 (Rho GTPase activating protein 23)
- ARSI (arylsulfatase family member I)
- ARSJ (arylsulfatase family member J)
- BCAR1 (BCAR1 scaffold protein, Cas family member)
- BCAR3 (BCAR3 adaptor protein, NSP family member)
- BDKRB2 (bradykinin receptor B2)
- BMP1 (bone morphogenetic protein 1)
- BNC1 (basonuclin zinc finger protein 1)
- CAV1 (caveolin 1)
- CAVIN1 (caveolae associated protein 1)
- CAVIN3 (caveolae associated protein 3)
- CCN1 (cellular communication network factor 1)
- CCN2 (cellular communication network factor 2)
- CCND1 (cyclin D1)
- CD151 (CD151 molecule (Raph blood group))
- CDC42EP5 (CDC42 effector protein 5)
- CNOT12 (CCR4-NOT transcription complex subunit 12)
- COL12A1 (collagen type XII alpha 1 chain)
- COL16A1 (collagen type XVI alpha 1 chain)
- COL1A1 (collagen type I alpha 1 chain)
- COL4A1 (collagen type IV alpha 1 chain)
- COL4A2 (collagen type IV alpha 2 chain)
- COL5A2 (collagen type V alpha 2 chain)
- COL6A1 (collagen type VI alpha 1 chain)
- COL7A1 (collagen type VII alpha 1 chain)
- ECM1 (extracellular matrix protein 1)
- EGFR (epidermal growth factor receptor)
- EHD2 (EH domain containing 2)
- EPHA2 (EPH receptor A2)
- EVA1A (eva-1 homolog A, regulator of programmed cell death)
- EXT1 (exostosin glycosyltransferase 1)
- F3 (coagulation factor III, tissue factor)
- FAM114A1 (family with sequence similarity 114 member A1)
- FAP (fibroblast activation protein alpha)
- FBLIM1 (filamin binding LIM protein 1)
- FKBP9 (FKBP prolyl isomerase 9)
- FN1 (fibronectin 1)
- FOXL1 (forkhead box L1)
- FRMD6 (FERM domain containing 6)
- FSTL1 (follistatin like 1)
- GNG12 (G protein subunit gamma 12)
- GPC1 (glypican 1)
- GPX8 (glutathione peroxidase 8 (putative))
- HSPG2 (heparan sulfate proteoglycan 2)
- HTRA1 (HtrA serine peptidase 1)
- IGFBP6 (insulin like growth factor binding protein 6)
- ITGA2 (integrin subunit alpha 2)
- ITGA3 (integrin subunit alpha 3)
- KIRREL1 (kirre like nephrin family adhesion molecule 1)
- LAMB1 (laminin subunit beta 1)
- LAMB2 (laminin subunit beta 2)
- LAMB3 (laminin subunit beta 3)
- LAMC1 (laminin subunit gamma 1)
- LAMC2 (laminin subunit gamma 2)
- LMNA (lamin A/C)
- LOX (lysyl oxidase)
- LOXL2 (lysyl oxidase like 2)
- LRRC15 (leucine rich repeat containing 15)
- LTBP2 (latent transforming growth factor beta binding protein 2)
- MMP1 (matrix metallopeptidase 1)
- MMP10 (matrix metallopeptidase 10)
- MMP14 (matrix metallopeptidase 14)
- MMP2 (matrix metallopeptidase 2)
- MMP3 (matrix metallopeptidase 3)
- MYOF (myoferlin)
- NIBAN2 (niban apoptosis regulator 2)
- OSMR (oncostatin M receptor)
- P4HA2 (prolyl 4-hydroxylase subunit alpha 2)
- PARVA (parvin alpha)
- PDLIM4 (PDZ and LIM domain 4)
- PLAU (plasminogen activator, urokinase)
- PTHLH (parathyroid hormone like hormone)
- PXDC1 (PX domain containing 1)
- QSOX1 (quiescin sulfhydryl oxidase 1)
- RAI14 (retinoic acid induced 14)
- RHBDF1 (rhomboid 5 homolog 1)
- RND3 (Rho family GTPase 3)
- S100A16 (S100 calcium binding protein A16)
- S100A2 (S100 calcium binding protein A2)
- S100A3 (S100 calcium binding protein A3)
- SERPINB7 (serpin family B member 7)
- SERPINE1 (serpin family E member 1)
- SERPINH1 (serpin family H member 1)
- SH3PXD2B (SH3 and PX domains 2B)
- SMTN (smoothelin)
- SNAI2 (snail family transcriptional repressor 2)
- SRPX (sushi repeat containing protein X-linked)
- SRPX2 (sushi repeat containing protein X-linked 2)
- SYDE1 (synapse defective Rho GTPase activating protein 1)
- TFPI2 (tissue factor pathway inhibitor 2)
- TM4SF1 (transmembrane 4 L six family member 1)
- TMEM54 (transmembrane protein 54)
- TNC (tenascin C)
- TNFRSF12A (TNF receptor superfamily member 12A)
- TPBG (trophoblast glycoprotein)
- UCN2 (urocortin 2)
- VEGFC (vascular endothelial growth factor C)
- YAP1 (Yes1 associated transcriptional regulator)
